Gene list: optic nerve disease
Species: Homo sapiens
Database: Harmonizome dataset DISEASES Text-mining Gene-Disease Association Evidence Scores
Description: A cranial nerve disease that is located_in the optic nerve. (Human Disease Ontology, DOID_1891)
Set type: disease
Association: gene-disease associations from automated text-mining of biomedical literature
Measurement: association by text-mining

Genes (456):
AQP4, WFS1, OPA1, OPA3, MFN2, MOG, MBP, TMEM126A, MFN1, NDUFA1, MTRFR, NPTX2, IFNB1, BLOC1S6, C19orf12, CISD2, EIF2B4, OPN4, TST, DPYSL5, GSAP, PDE5A, RHBDL1, TCIRG1, GNB1,
SPG7, PARL, EIF2B3, BTD, MTPAP, HMGCLL1, AP5Z1, MRPL47, PANK2, CCNDBP1, FEM1C, PRPS1, IGLV1-40, MTRF1, MTRF1L, AUH, DNM1L, SERAC1, MFRP, EIF2B5, POU4F1, TSEN54, RARS2, IGLV1-44, EIF2B1,
SCAND2P, BEX1, F5, CD4, HLA-C, CCDC50, WASHC5, TFAM, TRAK2, ZNF592, NEFH, SLC7A14, COX8A, SPG11, CLCN7, GALC, MTHFR, TIMM8A, TWNK, SLC25A40, IKBKG, NR2F1, ZFYVE26, LRPPRC, CYB5B,
GCNT2, AAAS, NMNAT1, PLA2G6, POLG, SLIRP, MAG, SURF1, BOLA3, TNFRSF1B, NPS, PROS1, TSHZ3, CRYZ, TRAPPC10, DGKG, CNTF, MYOC, AVP, GFAP, SLC33A1, NMNAT3, PRKY, VRK1, SIL1,
CRP, OSTM1, HLA-DRB5, PEX1, FIS1, INS, DPM2, POMC, UPB1, APPL1, CAST, RHOT1, MMACHC, PEX26, SIRT1, AIF1, SOD2, SDHA, NBAS, CASK, URI1, NDC1, SPRED1, ZFYVE27, CLIP1,
DPM3, RCVRN, DNAJC19, CRLF1, DNM1, PRKX, PTGDS, KIF5A, TSFM, EIF2B2, SPG21, OPTN, ETF1, DGKQ, SAG, CROT, IMPG1, ERLIN2, ATP5F1E, CAT, SRD5A3, CD79A, LAMA3, GPR15, CASP2,
EDA, ATCAY, RANGRF, SERPINC1, HLCS, GLRX5, DPM1, ACE, DGKA, GDAP1, NYX, ST3GAL5, DOCK3, SLC19A2, ALB, CLDN11, EPHX1, YME1L1, PRLH, FXN, NF1, RTKN, AIFM1, BEX2, TNF,
LETM1, F2, LIAS, NDUFA5, MTR, CCR5, PLP1, IMMT, NFKBIL1, KCNH6, TMEM70, PRICKLE1, GCSH, MOBP, NDUFV2, POLG2, IK, GAD2, REEP1, FLNA, CS, SACS, CISD1, RBM10, SEMA6A,
CTDP1, PRL, ABCA4, SPAST, HSPG2, BDNF, CLEC3A, VEGFA, COX10, CLEC2B, HCRT, GCAT, IGKV1D-42, SLC25A4, GZMK, RAB3GAP1, MCCC1, CFAP410, AFG3L2, CLEC10A, AMPH, CXCR3, THY1, TNFRSF21, ITGB3,
GJC2, EDN1, FRMD7, HSPA5, POU2F3, NBPF1, SOD3, XG, BCS1L, CD80, SRCIN1, MCOLN1, PITX1, IGF1, MT-ATP8, ASS1, IMPACT, FA2H, ZNF501, ZNF763, ZNF629, ZNF569, MFF, SYCN, PHB1,
NDUFS3, IL4, F3, SMURF1, PAX6, ZNF44, MRAP, GLB1, CHI3L1, POU4F2, SLC1A3, KIF1A, TKT, ARHGEF7, CASP3, BCL6B, ADO, RICTOR, IGFBP3, GLDC, ANTXR1, SCN3A, SPART, SLC52A3, CHRM1,
ATP1A3, BAX, TSPO, ACO2, LONP1, WDR36, CA2, MLN, INSC, IFNG, TES, WDFY2, SLC12A3, MINK1, KCNK2, RHOA, RD3, PIGA, EXTL3, SHC4, CYS1, CP, PRB3, FOS, SLC12A6,
ARSB, KLHL17, GCG, ANG, ENPEP, HSD17B4, ERBB2, IL1RN, CA3, PRPH2, GYPC, DLD, NOTCH1, CRYBB2, HVCN1, PAK1, ATP6V0A1, OR10K2, CD79B, SEMA3A, TSHR, NIPA1, PRCD, SYP, HMGCL,
FKTN, ENDOG, OFD1, GHR, MMAA, SUMF1, ADH4, KLK8, SPSB1, FNDC3A, PANK1, MRPL58, AMD1, AFF2, PLEKHG4, BCAN, SMTNL1, ZNF436, CORT, IDUA, LYZ, ATL1, ATAD3A, SRMS, RPE65,
S100B, LAX1, ENO2, NOS3, L1CAM, ALPG, ALPP, DRD5, GRK1, ALPL, MAPK1, SDCBP, PNMA2, RDH5, TP63, HLA-DPB1, ANKH, HM13, KIF21A, F8, PROKR2, PTH, LIG3, IFNA1, RING1,
AQP2, IFNA2, CSF2, CHM, HP, CACNA1F, NGB, HEXD, HPR, CD99, SCG5, MTRR, REN, IL11, SOST, TPP1, DDR2, THEM4, SLC16A2, F10, ACRV1, MON1A, PPT1, CRYAA, SLC67A1,
LARS1, SETX, NDUFB11, NDP, PDE6B, GABRB3, CACNA1A, CALB1, NLRP3, ALMS1, OGDH, PDLIM1, TARP, HESX1, HEY2, NDUFS2, OSCAR, PHGDH, ATXN3, USH2A, ADH1B, SERPINE1, LTF, OAT, FES,
GSTT4, GSTT1, PROK2, CLN3, OMD, MYO7A, PC, RBFOX3, PANX1, DHODH, PML, TFG, MAP4, GSR, RPGR, PNPLA6, CDK11A, ZKSCAN7, BTK, PIDD1, EIF2S1, BSCL2, POMGNT1, TOP3A, UCN,
MRI1, TRH, CHD7, LMNB1, MVK, ANXA5
